# hemochromatosis type 2

Organism: Rattus norvegicus
Source: Rat Genome Database disease ontology annotations
Evidence codes: ISO sequence orthology

A hemochromatosis characterized by autosomal recessive inheritance of early onset of severe iron loading with symptoms including; hypogonadotropic hypogonadism, cardiomyopathy, arthropathy, and liver fibrosis or cirrhosis.

Genes annotated directly (2):
- Hfe (homeostatic iron regulator): ISO from ClinVar PMID:10348824
- Hjv (hemojuvelin BMP co-receptor): ISO from CTD

Further genes annotated to more specific terms (1):
Hamp

Identifier: DOID:0111034
Synonyms: HFE2; JH; JHH; juvenile hemochromatosis
Parent terms: is a hemochromatosis
Child terms with annotated genes: hemochromatosis type 2A (1); hemochromatosis type 2B (1)
